Organism: Bos taurus
Source: Gene Ontology annotations
Aspect: biological process
Evidence codes: IEA electronic annotation

Genes annotated directly (3):
- MSH3 (mutS homolog 3): involved in, IEA
- MSH2 (mutS homolog 2): involved in, IEA
- AXIN2 (axin 2): involved in, IEA

GO term: maintenance of DNA repeat elements
Any process involved in sustaining the fidelity and copy number of DNA repeat elements.
Identifier: GO:0043570
Parent terms: is a DNA metabolic process; is a chromosome organization
